# VMRC-RCZ

Organism: Homo sapiens
Source: Harmonizome dataset GDSC Cell Line Gene Expression Profiles
Set type: cell line
Association: gene-cell line associations by differential expression of gene across cell lines
Measurement: gene expression by microarray

Human renal carcinoma cell line. (BRENDA Tissue and Enzyme Source Ontology, BTO_0003715)

High expression (213):
FXYD2, COL18A1, BTBD2, ITGB5, DNM2, TGOLN2, RELN, LRRC61, PSAP, SH3GL1, LPCAT1, ADAM21, AXIN1, TNS1, KCNMA1, LMAN2L, GALNT14, FBP2, ATF6B, HNF1B, NPEPL1, SLC2A1, MEGF6, ARHGAP1, PAX2,
TRPC4, DMTN, SCAMP4, RRAD, GRN, MAP4, ATP6V0E1, VCAN, SP3, ABTB2, CDIPT, CDH16, SEC11A, PSG1, SLC17A3, MGAT4B, TK2, GGT1, LRFN4, B4GALT2, TBL1X, PLP2, TRIO, ADD1, SLC2A4RG,
TAPBP, DGCR5, RNPEPL1, NDRG1, CTSD, UQCR11, CLN8, FMNL2, GFRA1, APP, ALCAM, SIRPA, CD151, F2, LOXL2, UBXN6, LAMC3, CARD10, RNF216, MED31, PFKL, RFNG, KCNIP1, RBCK1, DRD3,
PEX6, ADGRE5, FBXO17, LOC650293, NDST1, MTCL1, CRISPLD2, GLP2R, ADAMTSL3, RNF121, GGTLC1, CAMKK2, ITPR3, TSNAXIP1, GAL3ST1, VPS35, LIMS2, PHLDB1, C1QL1, ITGA3, RBPMS, OR7C2, FTL, AK5, MACF1,
CYFIP1, MGLL, CPNE7, EVC, ATP9B, NCS1, DYSF, RAB11FIP5, ZHX2, FKBP8, H3-4, NUDCD3, SPACA1, SPTAN1, MTCH1, DMWD, SLCO4A1, BIRC5, CRHR1, TBC1D9B, HIF1AN, ARSL, FASTK, IRAK1, LTBP3,
SIN3B, FLOT2, NMUR1, RUFY1, SEC14L3, CARM1, ACLY, PFKFB3, MRC2, CNTN2, VEGFA, CES2, SNX3, DNM1, ZC3HAV1, TRIM38, TMED9, CUTA, PKN1, ZNF395, CD5L, PDXK, HS3ST3A1, CRTAC1, PLOD2,
KEAP1, MICAL2, IKBKG, MYO1E, PKDREJ, KAT2A, KL, TAF6, ITPKA, PSG3, MT1F, RPL37A, MRPL41, TMUB2, RABGEF1, LRCH3, FBXW4, APOL1, NBR2, GKN1, NYX, PUS7, PSG7, TK1, STEAP3,
RASA1, MATN2, ERICH1, SYT13, SMARCC2, KCNJ13, FPGS, NELFB, PDZK1, IGLC2, CDSN, FARP1, AP3S1, URGCP, ZER1, SHARPIN, TMCC1, OLA1, NAGLU, SIGLEC15, CALR, PSG5, ZBTB7A, NT5C, ITGB1,
PRDM12, UGT2B28, GPR25, COLGALT1, SUV39H1, LHX1, SPPL2B, HOMER3, PRKCA, DUSP3, IDUA, DND1, SNX9

Low expression (188):
PAPSS1, CNIH1, RDH11, PSMA3, SMU1, DNASE2, PDHB, RPP14, ZBTB6, RABEP1, CGGBP1, PPWD1, PRPSAP2, ZNF266, CSTF2, FKBP14, CPM, MRPL42, NAA15, RIOK2, ZBTB1, INTS12, CUL3, ZNF654, CYBB,
SLC25A38, ERCC8, MTREX, TMEM135, DGKA, CAPN7, PRDM2, SCFD1, TNN, FYN, BTF3, HIF1A, PSMD6, TARS2, KLHL20, PSMC6, PGD, ALG12, DAAM1, ATP5PB, GRK2, UVRAG, UCHL5, STK38L, HNRNPUL2,
MPHOSPH6, SPRY1, PPP1R8, LIMA1, REPS1, ITCH, HOXD1, DNAJC6, CEP76, ILF2, ZNF227, KCNS1, HAP1, SS18L1, SNAP29, PDK3, ZNF672, AGGF1, KDM1A, ARID4A, COMMD3, SAP18, TMEM53, BCAS2, ARPC5,
OLIG2, MRPS28, ZNF480, MRPS31, SCPEP1, TOPORS, NOAZFP, LIN7C, NEK7, UGT2B15, ETFDH, CPB2, PEX13, PTPN4, KCNAB2, PIK3R3, DARS2, SCYL2, PRKRA, SH3BGR, UBE2Q1, CALHM2, GTF3C3, ALKBH1, ERH,
STK4, RBM25, LAMTOR3, PEX19, DCP1A, CCNJ, USP21, VAMP7, SH3GLB1, NRBF2, ENSA, TAF9, EAF2, RPL11, AP1G2, LRIG2, EIF2B3, PPP2R5E, HOXC6, TMEM11, TIMM10B, RBM12, USP39, ZFP69B, PRMT5,
FOS, RALGPS1, GAREM1, SRP54, ANAPC10, TGDS, NEK4, WASF3, DDX5, OR2B6, LDLR, SLC25A51, BDH1, H2BC9, ALDH1B1, CCNL1, IER5, ANKRD46, COG2, MRPL34, ACSL3, SLC30A5, HTR1F, ATAD2, RPF1,
NIPAL3, COPS3, UBE2L3, MTMR6, MIA3, CLASP2, ANK1, FDX1, TDRKH, TRIP12, ZC3H13, ADIPOQ, AP3B1, WDR26, ACTR10, CCNH, HSPH1, UBE2E1, PLEKHF2, MANF, GALNT3, SC5D, SEMA6D, PIGL, PSMC1,
NVL, CHMP2B, IL2RB, RMDN1, TIMM17A, UFC1, MSL3, PIK3C2B, CD86, TRIM10, TMCC2, BBS7, KLHDC2
